Organism: Xenopus tropicalis
Source: Alliance of Genome Resources disease annotations
Evidence codes: IEA electronic annotation

Associated genes (1):
- pth1r (parathyroid hormone 1 receptor): implicated via orthology, IEA based on PTH1R (Hsa)

Disease: chondrodysplasia Blomstrand type
An osteochondrodysplasia that is characterized by rapid endochondral bone maturation, short limbs, dwarfism and prenatal lethality, has material basis in autosomal recessive inheritance of mutation in the PTH1R gene.
Identifier: DOID:0060387
Synonyms: Blomstrand lethal chondrodysplasia; Blomstrand lethal osteochondrodysplasia; Blomstrand osteochondrodysplasia; Blomstrand syndrome; BOCD; lethal congenital dwarfism with accelerated skeletal maturation
Parent terms: is a hereditary multiple exostoses; is a osteochondrodysplasia
